LPIN1
Homo sapiens, miEAA, NPInter mature

microRNAs (50):
- hsa-miR-103a-2-5p
- hsa-miR-130a-3p
- hsa-miR-140-3p
- hsa-miR-151a-3p
- hsa-miR-15b-5p
- hsa-miR-16-1-3p
- hsa-miR-186-3p
- hsa-miR-18a-3p
- hsa-miR-18b-3p
- hsa-miR-190a-5p
- hsa-miR-190b-5p
- hsa-miR-195-3p
- hsa-miR-200b-3p
- hsa-miR-200c-3p
- hsa-miR-202-3p
- hsa-miR-216a-3p
- hsa-miR-23a-3p
- hsa-miR-23b-3p
- hsa-miR-23c
- hsa-miR-27a-3p
- hsa-miR-27b-3p
- hsa-miR-296-3p
- hsa-miR-3065-3p
- hsa-miR-320b
- hsa-miR-320c
- hsa-miR-320d
- hsa-miR-365a-3p
- hsa-miR-365b-3p
- hsa-miR-3681-3p
- hsa-miR-424-5p
- hsa-miR-425-5p
- hsa-miR-429
- hsa-miR-4429
- hsa-miR-455-3p
- hsa-miR-488-3p
- hsa-miR-497-3p
- hsa-miR-503-3p
- hsa-miR-513b-5p
- hsa-miR-515-3p
- hsa-miR-519e-3p
- hsa-miR-532-3p
- hsa-miR-579-3p
- hsa-miR-587
- hsa-miR-595
- hsa-miR-629-3p
- hsa-miR-648
- hsa-miR-664a-3p
- hsa-miR-6835-3p
- hsa-miR-758-3p
- hsa-miR-944
